Organism: Homo sapiens
Source: miEAA, NPInter mature

microRNAs (6):
hsa-miR-136-3p, hsa-miR-143-3p, hsa-miR-217-5p, hsa-miR-299-3p, hsa-miR-379-3p, hsa-miR-491-3p

microRNA set: NONHSAG012029
